isolated microphthalmia 2
Caenorhabditis elegans, Alliance of Genome Resources disease annotations

An isolated microphthalmia characterized by autosomal recessive inheritance of bilateral profound microphthalmia without associated anomalies and with normal intelligence that has material basis in homozygous mutation in the CHX10 gene on chromosome 14q24.

Identifier: DOID:0060839
Synonyms: isolated clinical anophthalmia; MCOP2
Parent terms: is a autosomal recessive disease; is a isolated microphthalmia
Evidence codes: IEA electronic annotation

Associated genes (1):
- ceh-10 (Homeobox protein ceh-10): implicated via orthology, IEA based on VSX2 (Hsa)
